Organism: Rattus norvegicus
Source: miEAA, miRTarBase mature

microRNAs (1):
rno-miR-21-3p

microRNA set: Cadm1
